# GO0045579 positive regulation of b cell differentiation

Organism: Homo sapiens
Source: miEAA, miRWalk GO mature

microRNAs (23):
hsa-let-7a-5p hsa-let-7b-5p hsa-let-7f-5p hsa-miR-1229-3p hsa-miR-124-3p hsa-miR-125b-5p hsa-miR-127-3p hsa-miR-155-5p hsa-miR-222-3p hsa-miR-23b-3p hsa-miR-26b-5p hsa-miR-30a-5p hsa-miR-324-3p hsa-miR-330-5p hsa-miR-331-3p hsa-miR-335-5p hsa-miR-346 hsa-miR-615-3p hsa-miR-877-3p hsa-miR-9-5p hsa-miR-93-3p hsa-miR-93-5p hsa-miR-99b-3p
